Relations of Homo sapiens BRF2 in MSigDB transcription factor motif sets, through Pathway Commons

BRF2 has its expression controlled by GABPA; GABPB2.